Organism: Mus musculus
Source: miEAA, miRTarBase mature

microRNAs (3):
- mmu-miR-17-5p
- mmu-miR-190a-5p
- mmu-miR-30e-5p

microRNA set: Papolg
